# trans-L-3-hydroxyproline dehydratase activity

Organism: Sus scrofa
Source: Gene Ontology annotations
Aspect: molecular function
Evidence codes: IEA electronic annotation

Catalysis of the reaction: trans-L-3-hydroxyproline = 1-pyrroline-2-carboxylate + H2O + H+.

Genes annotated directly (1):
- L3HYPDH (trans-L-3-hydroxyproline dehydratase): enables, IEA

Identifier: GO:0050346
Parent terms: is a hydro-lyase activity
